Disease: Schizophrenia
Species: Homo sapiens
Database: DisGeNET, curated associations
UMLS: C0036341
Class: Mental or Behavioral Dysfunction

Associated genes (883):
AKT1, MAGI2, CHRNA7, GRIN2B, HTR2A, NOS1, RELN, TCF4, NRXN1, SRR, CSMD1, SHANK3, RTN4R, SP4, SETD1A, PPP3R1, SYNGAP1, MDK, APOE, CNR1, GRM5, GSK3B, NR4A2, SLC6A3, KMO,
NRG3, DISC1, ZDHHC8, DTNBP1, PPP1R1B, MBP, CPLX2, BACE1, MAP6, TAAR1, PTGS2, MAP2K7, SLC6A1, PLCB1, NLGN2, LRRTM1, MTOR, AVPR1A, ZIC2, GNAS, BECN1, ANK3, CACNA1C, CHI3L1, COMT,
DRD3, GRIA1, GRM3, NRG1, HLA-DRB1, MTHFR, NCAM1, NOTCH4, NRGN, PDE4B, ABCB1, PRODH, SLC1A1, TBX1, FEZ1, NOS1AP, SRGAP3, BRD1, DISC2, ZNF804A, FOXP2, DAOA, SYN2, MED12, CHRNA5,
HLA-DQB1, VRK2, HLA-A, NDE1, ARVCF, DLG2, GABBR1, TCF7L2, MIR137HG, FYN, YWHAE, CNNM2, TSPAN18, ITIH3, NTRK3, MAD1L1, PBRM1, TSNARE1, ATP2A2, BCL9, DDR1, CACNB2, DCC, ESR2, HLA-B,
MSRA, OPCML, TNXB, UFD1, PGBD1, NKAPL, CACNA1B, CHRNA3, FGFR1, GPM6A, ITIH1, PDE4D, ALDH1A2, DOCK4, RAI1, NLGN1, TNIK, TENM4, BCL11A, AMBRA1, ABCA13, ZKSCAN4, CDC25C, CTNNA2, DPYD,
GJA8, SOX5, PLAA, SDCCAG8, PSD3, TMEM245, APOL2, PCDH17, HHAT, ADAMTSL3, ZSCAN31, MEGF10, CEACAM21, EML5, RTKN2, ADCYAP1, ADRA1A, BDNF, CCK, CHRM1, CHRNA4, CNP, CRP, CYP1A2, CYP2D6,
DAO, ACE, DLG4, DNMT1, DRD1, DRD2, DRD4, EGR3, MARK2, ERBB4, ESR1, F2, FMR1, GABRB2, GAD1, GDNF, GLUL, GRIN2A, NR3C1, GRM2, GRM7, HTR1A, HTR2C, HTR6, IFNG,
IL1B, IL2, IL4, IL6, IL10, KCNN3, LEP, MAG, MAOA, MAOB, MMP9, NPY, NTF3, PIP4K2A, PLA2G1B, PLA2G4A, PPP3CC, PRL, PSD, PVALB, S100B, CCL2, SLC1A2, SLC6A4, SLC6A9,
SLC18A2, SOD2, SST, TNF, TPH1, FZD3, ST8SIA2, SYN3, PLA2G6, HOMER1, OLIG2, KLF12, PLCL2, CNTNAP2, AHI1, VPS35, SLC17A7, RTN4, NPAS3, APOL4, NDEL1, CHRFAM7A, TPH2, C9orf72, ANKK1,
DAOA-AS1, MIR137, ACTB, CCKAR, CNTF, DLG1, ERBB3, GFAP, GNAO1, GSTM1, NDUFV2, OXTR, CLDN5, TP53, VIPR2, MLC1, HPGDS, AVP, GAD2, GSTT1, HLA-C, HSPA1A, HTR3A, IL3, NTRK2,
PCM1, PIK3CA, SOX10, TLR4, PDLIM5, CYFIP1, ADORA2A, CREB1, GABRB3, GRIK3, HINT1, HTR1F, HTR7, KCNH2, MOG, NTS, PAH, PIK3CB, PLXNA2, SLC1A3, SLC12A2, SLC18A1, SYP, QKI, CLOCK,
NTNG1, ARC, ERVW-1, SLC12A5, CMYA5, BAG1, CHRM4, CTNNB1, DLG3, FABP7, GRIA2, GRID1, GRIK1, GRM1, GRM8, GSTP1, HDAC1, HDAC2, HSPA1B, HTR5A, IL18, NTRK1, OPRM1, PCNT, SREBF1,
XBP1, HDAC3, PICK1, SIGMAR1, CAMKK2, CHL1, ADNP, NUFIP2, PIP4K2C, AGA, APOD, CDC42, CSF2, NCAN, GABRA1, GAP43, GRIA4, GRIK2, GRIK4, HMOX1, HP, HTR4, LTA, MET, NEFL,
PDE4A, PIK3C3, PLP1, PON1, PPARA, SLC6A2, SMARCA2, SP1, SELENBP1, SYNGR1, HTR3B, DGCR2, CACNG2, CPLX1, SULT4A1, FXYD6, GNB1L, SLC17A6, NTNG2, UHMK1, MIR346, ADCYAP1R1, ADRA2A, CHGB, CNR2,
CSF2RA, CTLA4, CYP3A4, DNM1, EGR2, GABRG2, MCHR1, GRIN2C, GRIN2D, HK1, HSPA1L, IL6R, IPO5, MAPK1, MAPK3, PSEN2, PTPRZ1, SREBF2, TF, TGFB1, TNFRSF1A, TYR, DLGAP1, NDST3, SIRPB1,
MYT1L, ASTN2, ACSL6, NCS1, PDE7B, NRN1, KIF17, PINK1, TET1, PTPN5, GRIN3A, MIR30E, ADM, AQP4, CCND1, CALB1, CHAT, CLU, CCR5, MAPK14, CSF2RB, CYP2E1, EFNB2, EGR4, ELAVL2,
GLO1, GNAL, GRN, GSTM2, ICAM1, IL3RA, IL10RA, JUN, KCNQ2, KPNA3, KMT2A, MYO9B, OPA1, OXT, PAFAH1B1, PAX6, PDYN, PI4KA, PTGS1, RARA, RHD, SLC1A6, SLC6A12, TBP, TGM2,
TLR3, TNFRSF1B, VIP, VSNL1, XRCC1, DGCR6, DDO, PLA2G4C, RGS9, PHOX2B, NRXN3, HDAC4, ARHGEF11, ACTR2, CTCF, PPARGC1A, SIRT1, LHX6, B3GAT1, RAPGEF6, ULK4, RCBTB1, PPP1R9B, MDGA1, NPSR1,
MIR206, AHI1-DT, ACP1, ADARB1, AGER, ALDH1A1, ALOX12, ATF4, ATM, BCL2, BID, CAMK2B, CHGA, CHRM2, CHRNB2, CKB, CRH, CSNK1E, CTNND2, CYP3A5, DNMT3B, ENO2, EPHX2, FABP5, FGFR2,
FOLH1, GABRA6, GABRB1, GC, GCH1, GCLC, GNB3, GRB2, GRIA3, GRM4, GSK3A, GSN, GSTA1, HCRTR1, HSPA9, IGF2, IL2RA, IMPA2, KCNS3, LASP1, LMX1A, LMX1B, LPL, LRP2, LSAMP,
SMAD5, MDH1, MICB, MTHFD1, MTNR1A, NDUFS1, NEUROG1, NGFR, NQO2, NNMT, NPAS2, NPY1R, NTSR1, PAK2, PAWR, PDGFRB, PITX3, PLAT, PLG, PRKCA, PTPN1, PTPRA, REST, RGS2, SRSF1,
STX1A, SYN1, TACR3, TAP2, TDO2, NR2E1, UCP2, VLDLR, ZNF74, SLC30A3, LRP8, ESS2, TRRAP, IL18R1, HCAR3, MBD2, TOP3B, SLC6A5, DCLK1, DLGAP2, CD163, SNAP29, SLC25A27, PRDX6, HDAC9,
RANBP9, PRSS16, SEMA3A, PEMT, LILRB1, ADNP2, SYT11, DICER1, RASD2, AMACR, NPTN, CACNG5, SHANK1, MED15, TREM1, DYM, SLC7A10, CDC42SE2, LYRM4, PRODH2, CACNG8, ETNPPL, STON2, HPS4, ARHGAP18,
CSMD2, ACSM1, STH, NPAS4, HTR3E, BLOC1S3, MIR17, MIR432, NPS, CTXN3, TSNAX-DISC1, ABCA1, ACHE, ADK, ADORA1, ADSS2, JAG1, ALDH3A1, ALDH3B1, ALK, APBA2, APC, APOH, FAS, ARHGAP1,
ASAH1, BRCA1, BTC, KLF5, BTG1, C1QB, CACNA1F, CASP3, CAV1, CBS, CCND2, SEPTIN7, CDK5, CDKN1C, CHEK1, CHRM5, CRMP1, CTRL, CTSK, DBN1, DIO3, DLX1, EIF2S1, EMX2, EN1,
EN2, FBP1, FGF2, FRA7G, FUT8, GABRA5, GABRR1, GFRA1, GFRA3, GRK6, GPS1, GRB10, GRIK5, GSTT2, H1-4, H1-5, H2AX, HAGH, HLA-J, HMGA1, HRH1, IDE, IL2RG, IL12B, ITGB3,
JAG2, JARID2, KCNB1, KCNJ3, KCNQ3, KDR, KIF2A, LCN2, LIFR, LRP1, MBNL1, MC5R, ME2, TRPM1, MMP3, MTR, MYO5B, NDP, NDUFV1, NPAS1, PCDH8, PCK1, PDZK1, PHB1, SERPINI1,
FXYD1, PMP2, PPIA, MAPK8, PTGER3, PTPN6, RBP1, RELA, S100A9, ATXN2, SDHA, SHMT1, SLC6A11, SLIT3, SNCB, SPTBN2, SRD5A2, STXBP1, TAC1, TAP1, TAPBP, THBS1, TLR2, TSPAN8, TPI1,
TPT1, XRCC4, ADAM12, BRAP, GNPAT, RGS5, ITGA8, TNFSF13, CDK5R1, MPZL1, TMSB10, MAGI1, GPR50, NUMBL, NRXN2, FADS2, HOMER2, SH3PXD2A, RIMS2, ARHGAP32, RIMS3, RB1CC1, SETDB1, SV2A, OXSR1,
HNRNPA3P1, AKR1A1, CDC42EP3, IGF2BP2, CSPG5, B3GNT2, SRSF10, PTPN21, FSTL1, GABARAP, PLEKHA6, SBNO2, MYO16, NFASC, VPS39, LARS2, DAAM2, AUTS2, FBXL21P, CNPPD1, TRMT2A, DKK4, DKK3, IL17C, GPR78,
MCAT, DNMT3L, IL19, PSAT1, CALY, DCDC2, MSRB1, SLC38A2, DGCR8, PNPO, PI4K2B, WDR11, MCTP2, ST6GALNAC1, PAG1, GABRQ, PLSCR4, PKNOX2, WNK3, CCDC86, RETREG2, PANK2, CCDC68, LMAN2L, TXNDC5,
ADAMTS12, KREMEN1, KAT8, MCHR2, CGNL1, DIXDC1, YWHAZP5, NAV1, EFCAB11, CADPS2, BTBD9, MSS51, CLVS2, B3GAT2, R3HDML, CNIH3, PDIK1L, SNX31, FBXO45, HNRNPA3, SEMA3D, HSPA12A, OFCC1, IFNL3, HCAR2,
MIR107, MIR185, MIR326, MIR382, MIR497, ERVK-8, SNORD103C, PLA2G4B, DLG2-AS1, MIR2682, A1BG, ADCY7, APOA4, CASP4, CCNA2, CETN1, CHD4, COL3A1, CP, LPAR1, EIF5, GABRA4, GABRD, BLOC1S1, CBLIF,
HLA-E, INPP5A, ITGAM, KPNA1, LAMA2, MT-ND4, CDK16, PML, RGS12, ST3GAL1, NRIP1, BHLHE40, UNC5C, SOCS2, ADAMTS3, PITPNM1, MAGEC1, NPRL2, CELF2, TRAK1, DAZAP1, SAP30BP, PLLP, SDF4, UGT1A3,
ATOH7, SBNO1, EDEM2, SEPTIN11, FASTKD5, KCNH6, KDM2B, ESAM, SLC26A7, KCTD12, SLC26A8, OR4C46, FAM3D, TEKT5, ZNF480, ZNF565, SLC23A3, AFG2A, HTR3D, ADGRF4, CFAP65, ALS2CL, LAMA1, CCDC137, ZNF530,
GPR153, MIR219A2, LMOD2, MIR328, DFNB47, ACOT6, DEL22Q11.2, ERVW-4
